# PMC2997737__F1

Organism: Homo sapiens
Source: Harmonizome dataset PFOCR Pathway Figure Associations 2024
Set type: pathway
Association: protein-pathway associations extracted from figures in published literature
Measurement: association by literature curation

AKT/MTOR pathway (Pathway Figure Optical Character Recognition, )

Genes (12):
- MLST8 (MTOR associated protein MLST8)
- TSC1 (TSC complex subunit 1)
- RICTOR (RPTOR independent companion of MTOR complex 2)
- TSC2 (TSC complex subunit 2)
- RHEB (Ras homolog, mTORC1 binding)
- IRS1 (insulin receptor substrate 1)
- PDK1 (pyruvate dehydrogenase kinase 1)
- PTEN (phosphatase and tensin homolog)
- PDK2 (pyruvate dehydrogenase kinase 2)
- MAPKAP1 (MAPK associated protein 1)
- MTOR (mechanistic target of rapamycin kinase)
- MDM2 (MDM2 proto-oncogene)

Study: PMC2997737
Link: https://pfocr.wikipathways.org/figures/PMC2997737__F1.html
